# Stem cells, Skin

Organism: Mus musculus
Source: singleCellBase
Tissue: Skin

Markers, PMID 30283141 (2):
- Cd34 (CD34 antigen)
- Fgf15 (fibroblast growth factor 15)

Markers, PMID 30283141 (3):
- Dkk3 (dickkopf WNT signaling pathway inhibitor 3)
- Itga6 (integrin alpha 6)
- Cd34 (CD34 antigen)

Subtypes: HF inner bulge stem cells; HF outer bulge stem cells
Papers: Single-cell transcriptomics of 20 Mouse organs creates a Tabula Muris
